GO term: morphogenesis of embryonic epithelium
Species: Caenorhabditis elegans
Database: Gene Ontology annotations
Description: The process in which the anatomical structures of embryonic epithelia are generated and organized.
Identifier: GO:0016331
Parent terms: is a morphogenesis of an epithelium; is a embryonic morphogenesis
Child terms with annotated genes: establishment or maintenance of polarity of embryonic epithelium (1)
Aspect: biological process
Evidence codes: IGI genetic interaction; IMP mutant phenotype; TAS traceable author statement

Genes annotated directly (14):
- arx-4 (putative actin-related protein 2/3 complex subunit 2): involved in, IMP PMID:12640035
- mab-20 (Semaphorin-2A): involved in, IMP PMID:10648234
- cdh-3 (Cadherin-3): involved in, TAS PMID:9012534
- arx-5 (putative actin-related protein 2/3 complex subunit 3): involved in, IMP PMID:12640035
- arx-6 (putative actin-related protein 2/3 complex subunit 4): involved in, IMP PMID:12640035
- rsf-1 (Ras association domain-containing protein 1 homolog): involved in, IMP PMID:23103556
- arx-1 (Actin-related protein 3): involved in, IMP PMID:12640035
- vab-1 (Ephrin receptor 1): involved in, IMP PMID:9506518
- apx-1 (Anterior pharynx in excess protein 1;Delta-like protein;EGF-like domain-containing protein): involved in, IMP PMID:10903169
- efn-4 (Ephrin-4): involved in, IGI with ptp-3 PMID:12403719; IGI with ptp-3, vab-1 PMID:12403719; IGI with vab-1 PMID:12403719; IMP PMID:12403719
- arx-2 (Actin-related protein 2): involved in, IMP PMID:12640035
- paf-2 (Platelet-activating factor acetylhydrolase homolog 2): involved in, IMP (results in morphogenesis of hypodermis; results in morphogenesis of intestine) PMID:15340150
- arx-7 (Actin-related protein 2/3 complex subunit 5): involved in, IMP PMID:12640035
- wsp-1 (CRIB domain-containing protein): involved in, IMP PMID:12640035

Further genes annotated to more specific terms (1):
magu-2
